# E2F4 (E2F transcription factor 4)

Organism: Homo sapiens
Source: ChEA3 tissue library, brain
Content: genes co-expressed with the factor in samples of this tissue

Co-expressed genes (300):
RPSA, RPS2, PTBP1, EIF4A1, RPS17, RPL35, EIF5A, RPS16, NOP53, PFN1, RPL11, CTB-63M22.1, HMGA1, RANBP1, RPL7A, RPL10A, RPL13, CFL1, PHB2, TKT, YBX1, HNRNPM, RPS21, RPL28, RPLP2,
NME2, FUS, BTF3, RPL30, UBE2I, RPL19, AC090498.1, SRM, RP11-452G18.2, RPS29, RPL6, PCBP2, LSM4, IGDCC3, PPP1R14B, C1QBP, RPS13, RPL22, RPL36, RPL23AP42, LRRC75A, KHSRP, RPL18, FAU, SMARCD1,
RPL24, RPS15, PABPC1, ZNF90, IGKJ2, RPS26, MRPL42P4, RPS23, PABPN1, SERF2, RPS10, FBL, RP11-36C20.1, RP11-864N7.2, RPL27, RP11-496I2.5, RPL12, SNRPA, MIF, RPL32, RP11-955H22.2, RPS6, NACA, RPL17, RALY,
ANTXRLP1, RP11-621K7.1, CENPV, SF3B4, RPL38, RPL14, RPS20, RPL8, RPS8, LOC102724594, LMNB2, RPL37, RP11-234N17.1, RBM3, GS1-600G8.4, CTDNEP1, HNRNPUL1, RP11-481L19.3, DUXAP8, ADAM6, AC016739.2, MRPL11, CYP4A26P, LMNB1, AC006386.1,
AC012005.1, PRELID1, RPS7, HNRNPAB, RPS18, EEF1B2, AC018738.2, PIGL, SLC25A6, TCF3, CSTB, RPS5, IFITM4P, PPP4C, RPL4, LA16C-60H5.7, FAM110A, NDUFS6, RPL36A, UBA52, RP11-314A20.1, COX5A, EIF3F, RPS24, ANP32B,
AP005242.1, PDAP1, PCBP1, DTX4, PA2G4, OR1D3P, SZRD1, SLC25A3, RPS12, OAZ1, RPS27, MOXD2P, SNRPB, FGF7P2, TOMM40, ATXN2L, AC000089.3, TRMT112P5, TMA7, AC010970.2, C3orf85, RP11-368M16.7, SAA2-SAA4, SRSF9, EIF3B,
RP11-513O17.1, CERS2, DEFB131A, RPL23, VCP, ATP5F1AP2, AC055876.1, CMA1, UBE2S, GNB2, RPS28P7, RP11-192I24.1, ODC1, RCN1, LILRA3, SOX3, GADD45GIP1, TSPAN18, RPS25, CCDC179, GRIFIN, RP1-172H20.4, RPL10, PRMT1, RCC2,
EWSR1, RP5-944M2.4, HDGF, HMGN1, RPL6P25, ALPL, YIPF2, RPL35A, RP11-351O2.2, RAD9A, XXBAC-BPG181B23.6, TUFM, FAM25A, SNRPF, APRT, UGT2A3, IDH2, PRICKLE4, TYMS, SH3GL1, TOMM6, LGALS9DP, BOP1, TSSK1B, SURF4,
OR3A3, MRPS24, RPL26, RPS12P5, RPL18A, SFTA2, RPLP0, SIGMAR1, GNAI2, NUCLEOLIN, CCND1, RCC1, RETNLB, GATC, STAB1, JPT2, NDUFC2-KCTD14, CTD-2547E10.6, RPL13A, GLRX5, IMP3, GJB4, RP11-691N7.6, CORO1B, RMND5B,
RP11-215A19.2, TUBB6, CCNK, ILF3, HES4, SCRIB, POLR2L, SLC39A1, FAM25C, AC012314.1, AC012314.2, AC012314.3, AC012314.4, AC012314.5, AC012314.6, HINT1, SLC2A4RG, MARCKSL1, ACSM4, H2AX, RPL12P33, RNF126, RP3-476K8.4, MDK, RP11-131M6.1,
MTA1, CRNN, RCC1L, RPL5P3, RP11-506K19.1, SERBP1, REPIN1, HCG4P7, IGF2BP1, UGT2B17, RP11-788A1.1, RPL12P38, SLC2A1, NME4, URM1, IGHG4, SNRPC, VARS1, RPL31, H3-3A, RAN, RPS28, RPL23A, RPL27A, RP11-475C16.1,
RPL13AP3, CDT1, AC005041.11, SF3A1, PPDPF, UXT, AC096579.13, AC007389.1, ANAPC11, RP11-403I13.9, OOSP1, GATAD2A, PHB1, LAPTM4B, POLR2E, HNRNPA3, EIF4G1, CDCA4, ST3GAL1P1, TRGV1, AC018755.18, SMARCA4, TXNL4A, AHCY, AC093724.2
